# lamin binding

Organism: Bos taurus
Source: Gene Ontology annotations
Aspect: molecular function
Evidence codes: IBA biological aspect of ancestor; IEA electronic annotation; ISS sequence or structural similarity

Binding to lamin; any of a group of intermediate-filament proteins that form the fibrous matrix on the inner surface of the nuclear envelope.

Genes annotated directly (4):
- SUN2 (Sad1 and UNC84 domain containing 2): enables, IEA
- NARF (nuclear prelamin A recognition factor): enables, IBA
- AKAP8L (A-kinase anchoring protein 8 like): enables, IEA
- SHMT1 (serine hydroxymethyltransferase 1): enables, ISS

Identifier: GO:0005521
Parent terms: is a protein binding
